Gene list: eccrine sweat gland cancer
Species: Homo sapiens
Database: Harmonizome dataset DISEASES Text-mining Gene-Disease Association Evidence Scores
Set type: disease
Association: gene-disease associations from automated text-mining of biomedical literature
Measurement: association by text-mining

Genes (45):
CLEC2A, DAND5, KRT15, KRT20, KRT7, PIP, TP53, FOXO4, KRT5, PHLDA1, FUT4, CD34, KITLG, PTGER4, NES, PIK3CA, S100P, PAX7, ERBB2, SMARCB1, PCNA, WDFY2, HLA-G, AGO2, ETV3,
IVL, PDPN, VIM, NGFR, GLI1, CDX2, EWSR1, PYGB, PYGL, KRT19, NKX2-1, EGFR, ESR1, PYGM, TBX1, SMUG1, CALM3, CALM2, CALM1, PROM1
